microRNA: rno-miR-191a-5p
Species: Rattus norvegicus
Database: miRDB v6.0
Method: targets predicted by MirTarget, scored from 50 to 100; a score above 80 is most likely real

Predicted targets, score 80 to 90 (11):
- Tjp1 (tight junction protein 1)
- Dph5 (diphthamide biosynthesis 5)
- Slc25a33 (solute carrier family 25 member 33)
- Plcd1 (phospholipase C, delta 1)
- Castor2 (cytosolic arginine sensor for mTORC1 subunit 2)
- Wiz (WIZ zinc finger)
- Chmp1b (charged multivesicular body protein 1B)
- Sall1 (spalt-like transcription factor 1)
- Cebpb (CCAAT/enhancer binding protein beta)
- Lpcat4 (lysophosphatidylcholine acyltransferase 4)
- Usp54 (ubiquitin specific peptidase 54)

Predicted targets, score 90 to 100 (3):
Neurl4, Taf5, Map3k12
